# Rabies

Organism: Homo sapiens
Source: Enrichr library Rare Diseases GeneRIF ARCHS4 Predictions
Set type: genes associated with a disease
Resource: https://www.ncbi.nlm.nih.gov/gene/about-generif

Genes (200):
ABTB2, ACOD1, ADORA2A, ADPRH, AMPD3, APOL3, APOL6, ARHGAP31, ARHGEF11, ARHGEF2, ATF5, B4GALT5, BATF2, BCL2A1, BCL3, CASP5, CCL3, CCL3L3, CCR5, CCR7, CCRL2, CD274, CD40, CD68, CD80,
CD83, CH507-9B2.1, CHMP4B, CLCF1, CMPK2, CMTR1, COXFA4L3, CTSZ, CXCL10, CXCL11, CYP27B1, DDX60, DDX60L, DHX58, DRAM1, DTX3L, DUSP2, DUSP5, EHD1, EHD4, ELL, EPOP, EPSTI1, FCAMR, FFAR3,
FMNL3, GADD45B, GBP1, GBP2, GBP4, GCH1, GPR132, GPR84, GRAMD1A, GRINA, GRN, HAPLN3, HCK, HELZ2, HERC6, HIVEP2, HLA-A, ICAM1, IDO1, IER3, IFI35, IFI44, IFI44L, IFI6, IFIH1,
IFIT1, IFIT2, IFIT3, IFNB1, IFNGR2, IL10, IL10RA, IL15RA, IL1B, IL1RN, IL27, IL4R, IL6, IRAK2, IRF5, IRF7, IRF8, IRF9, ISG15, ISG20, KCNN4, KMO, LACTB, LAP3, LGALS9,
LILRB1, LILRB2, LILRB4, LITAF, MAN2B1, MAPKAPK2, MGAT1, MMP19, MOB3C, MSC, MX1, MX2, MYO1G, MYO9B, N4BP1, NEURL3, NFKB1, NFKB2, NFKBIE, NINJ1, NIPAL4, NOD2, OAS1, OAS2, OAS3,
OASL, OGFR, OSCAR, PARP10, PARP12, PARP14, PDCD1LG2, PFKFB3, PI4K2B, PIK3AP1, PIK3R5, PILRA, PIM3, PLAUR, PLEKHM2, PLEKHO1, PML, PPP1R18, PRKCD, PTGS2, PTPN1, RAB35, RAB7B, RAPGEF1, RASL11A,
RELB, RFTN1, RHBDF2, RIGI, RIPK1, RNF19B, RSAD2, SAMD9, SAMD9L, SBNO2, SERPINB2, SHFL, SIGLEC1, SLAMF1, SLAMF7, SLC15A3, SLC25A28, SLC2A6, SOCS1, SOCS3, SOD2, SPHK1, SPSB1, SQOR, SRC,
STAT1, STX11, TAP1, TICAM1, TNF, TNFAIP2, TNFAIP8, TNFRSF14, TNFRSF1B, TNFSF9, TNIP1, TNIP3, TOM1, TRAF1, TRIM22, TRIM25, TRIP10, TSPAN33, TYMP, UNC93B1, USP12, USP18, XXBAC-BPG246D15.9, ZC3H12A, ZNFX1
